GO term: endoplasmic reticulum exit site
Species: Danio rerio
Database: Gene Ontology annotations
Description: An endoplasmic reticulum part at which COPII-coated vesicles are produced.
Identifier: GO:0070971
Synonyms: ER exit site; transitional ER
Parent terms: is a cellular anatomical structure; part of endoplasmic reticulum
Aspect: cellular component
Evidence codes: IBA biological aspect of ancestor; IEA electronic annotation; ISS sequence or structural similarity

Genes annotated directly (4):
- mppe1 (metallophosphoesterase 1): located in, ISS
- sec16a (SEC16 homolog A, endoplasmic reticulum export factor): is active in, IBA | located in, IEA
- sec23a (Sec23 homolog A, coat complex II component): is active in, IBA | located in, ISS
- sec31a (SEC31 homolog A, COPII coat complex component): is active in, IBA | located in, ISS

Genes annotated directly: is active in, IBA (5):
sec23b, mia3, si:dkey-9k7.3, sec24d, sec24a
